# bone morphogenesis

Organism: Macaca mulatta
Source: Gene Ontology annotations
Aspect: biological process
Evidence codes: IBA biological aspect of ancestor; IEA electronic annotation; ISS sequence or structural similarity

The process in which bones are generated and organized.

Genes annotated directly (2):
- IFITM5 (interferon induced transmembrane protein 5): involved in, IBA; IEA
- SFRP4 (secreted frizzled related protein 4): involved in, IEA; ISS

Genes annotated directly: involved in, IEA (6):
ACTN3 CYP26B1 FGFR3 LRP5 LTF MMP13

Further genes annotated to more specific terms (21):
- ATF2 (activating transcription factor 2)
- BMP4 (bone morphogenetic protein 4)
- BMPR1B (bone morphogenetic protein receptor type 1B)
- BMPR2 (bone morphogenetic protein receptor type 2)
- CER1 (cerberus 1, DAN family BMP antagonist)
- COL13A1 (collagen type XIII alpha 1 chain)
- DLX5 (distal-less homeobox 5)
- FOXC1 (forkhead box C1)
- FREM1 (FRAS1 related extracellular matrix 1)
- INPPL1 (inositol polyphosphate phosphatase like 1)
- MEGF8 (multiple EGF like domains 8)
- NEUROG1 (neurogenin 1)
- NPPC (natriuretic peptide C)
- NPR2 (natriuretic peptide receptor 2)
- PHOSPHO1 (phosphoethanolamine/phosphocholine phosphatase 1)
- RAB23 (RAB23, member RAS oncogene family)
- RARG (retinoic acid receptor gamma)
- SOX9 (SRY-box transcription factor 9)
- TIFAB (TIFA inhibitor)
- TMEM119 (transmembrane protein 119)
- TRPV4 (transient receptor potential cation channel subfamily V member 4)

Identifier: GO:0060349
Parent terms: is a animal organ morphogenesis; part of skeletal system morphogenesis; part of bone development
Child terms with annotated genes: endochondral bone morphogenesis (17); craniofacial suture morphogenesis (5)
